Organism: Mus musculus
Source: Enrichr library KOMP2 Mouse Phenotypes 2022
Set type: genes associated with a phenotype
Resource: https://www.mousephenotype.org/

Genes (72):
Duoxa2, Mysm1, Brinp3, Cyp27b1, Ide, Pthlh, Klk15, Thpo, Sla2, Slc25a21, Eps8l3, Xpnpep1, Mettl5, Os9, Gmds, Dnase1l2, Otub1, Mthfd2, Sra1, Gnl1, Nek1, Zc3hc1, Sik3, Nxn, Trip6,
Cdc42, Slc25a1, Exoc3l2, Ttc28, Runx2, Mgrn1, Ccdc57, Twist1, Cyb561, Ctnnb1, Hsp90aa1, Lztr1, Trabd2b, Pcm1, Csnk1g3, Cpap, Rnf168, Gabpa, Daam2, Golph3, Fbn2, Ccnd2, Cgrrf1, Phip, Cdk5rap2,
Klk11, Rhobtb3, Bnip2, Slc38a10, Setd5, Agap1, Ambra1, Nisch, Cdk4, Hbs1l, Cnpy2, Brd4, Tmem132a, Smoc1, Kat14, Ltbp1, Gkn1, Wac, Miga2, Spred1, Tent5a, Clock

Gene set: Abnormal Cranium Morphology (MP:0000438)
